BUL2
Saccharomyces cerevisiae, YeastEnrichr library PPI Hubs BioGRID 2018

Set type: interaction partners of the named gene

Genes (99):
- BMH2 (14-3-3 family protein BMH2)
- BMS1 (GTPase BMS1)
- CBF5 (pseudouridine synthase CBF5)
- CCR4 (CCR4-NOT core exoribonuclease subunit CCR4)
- CCT3 (chaperonin-containing T-complex subunit CCT3)
- CCT4 (chaperonin-containing T-complex subunit CCT4)
- CCT5 (chaperonin-containing T-complex subunit CCT5)
- CCT6 (chaperonin-containing T-complex subunit CCT6)
- CCT7 (chaperonin-containing T-complex subunit CCT7)
- CCT8 (chaperonin-containing T-complex subunit CCT8)
- CDC16 (anaphase promoting complex subunit CDC16)
- CDC48 (AAA family ATPase CDC48)
- CRM1 (exportin CRM1)
- DHH1 (DExD/H-box ATP-dependent RNA helicase DHH1)
- DIP2 (snoRNA-binding rRNA-processing protein DIP2)
- DIS3 (exosome catalytic subunit DIS3)
- DSC3 (Dsc3p)
- EFT2 (elongation factor 2)
- ENP1 (snoRNA-binding rRNA-processing protein ENP1)
- ESF1 (pre-rRNA-processing protein ESF1)
- GDE1 (glycerophosphocholine phosphodiesterase)
- GTA1 (Gta1p)
- HAS1 (ATP-dependent RNA helicase HAS1)
- HCA4 (RNA-dependent ATPase HCA4)
- HMT1 (protein-arginine omega-N methyltransferase HMT1)
- HRR25 (serine/threonine protein kinase HRR25)
- HSC82 (Hsp90 family chaperone HSC82)
- INO80 (chromatin-remodeling ATPase INO80)
- IPI3 (chromatin-binding/pre-rRNA-processing protein IPI3)
- ISW1 (chromatin-remodeling ATPase ISW1)
- KIN3 (serine/threonine protein kinase KIN3)
- KRI1 (Kri1p)
- LAM4 (Lam4p)
- LCD1 (Lcd1p)
- LEU1 (3-isopropylmalate dehydratase LEU1)
- MAK21 (RNA-binding ribosome biosynthesis protein MAK21)
- MAK5 (ATP-dependent RNA helicase)
- MEC1 (protein kinase MEC1)
- MNN1 (alpha-1,3-mannosyltransferase MNN1)
- MPP10 (rRNA-processing protein MPP10)
- MPT5 (Mpt5p)
- MRM1 (Mrm1p)
- MUM2 (Mum2p)
- NAN1 (Nan1p)
- NIP100 (Nip100p)
- NNF1 (MIND complex subunit NNF1)
- NOC2 (mRNA-binding ribosome synthesis protein NOC2)
- NOC4 (ribosome biosynthesis protein NOC4)
- NOP12 (rRNA-processing protein NOP12)
- NOP14 (snoRNA-binding rRNA-processing protein NOP14)
- NOP2 (rRNA (cytosine-C5-)-methyltransferase NOP2)
- NOP4 (mRNA-binding ribosome biosynthesis protein NOP4)
- NOP56 (snoRNP complex protein NOP56)
- NOP58 (RNA-processing protein NOP58)
- NOP7 (mRNA-binding ribosome synthesis protein NOP7)
- NSP1 (FG-nucleoporin NSP1)
- PDC1 (indolepyruvate decarboxylase 1)
- PEP1 (type I sorting receptor)
- PFK26 (6-phosphofructo-2-kinase)
- PFK27 (6-phosphofructo-2-kinase)
- PMP1 (proteolipid ATPase)
- PRP43 (DEAH-box ATP-dependent RNA helicase PRP43)
- PUF3 (mRNA-binding protein PUF3)
- PUF6 (Puf6p)
- PWP1 (rRNA-processing protein PWP1)
- PWP2 (snoRNA-binding rRNA-processing protein PWP2)
- RPB2 (DNA-directed RNA polymerase II core subunit RPB2)
- RPM2 (ribonuclease P)
- RPN1 (proteasome regulatory particle base subunit RPN1)
- RPN2 (proteasome regulatory particle base subunit RPN2)
- RPN3 (proteasome regulatory particle lid subunit RPN3)
- RRP5 (Rrp5p)
- RRP6 (exosome nuclease subunit RRP6)
- RSP5 (NEDD4 family E3 ubiquitin-protein ligase)
- SCP160 (Scp160p)
- SEC24 (COPII subunit SEC24)
- SMC1 (cohesin subunit SMC1)
- SMC3 (cohesin subunit SMC3)
- SNF1 (AMP-activated serine/threonine-protein kinase catalytic subunit SNF1)
- SNF7 (ESCRT-III subunit protein SNF7)
- SPC24 (kinetochore-associated Ndc80 complex subunit SPC24)
- SPT16 (chromatin-remodeling protein SPT16)
- SSB2 (Hsp70 family ATPase SSB2)
- STO1 (Sto1p)
- STV1 (H(+)-transporting V0 sector ATPase subunit a)
- TCP1 (chaperonin-containing T-complex alpha subunit TCP1)
- TRS120 (TRAPPII-specific subunit TRS120)
- UPC2 (Upc2p)
- UTP14 (Utp14p)
- UTP20 (Utp20p)
- UTP21 (rRNA-processing protein UTP21)
- UTP22 (rRNA-processing protein UTP22)
- UTP4 (small subunit rRNA maturation protein UTP4)
- UTP7 (Utp7p)
- VAM6 (Vam6p)
- VPS20 (ESCRT-III subunit protein VPS20)
- VPS45 (Vps45p)
- VTC4 (Vtc4p)
- XRN1 (chromatin-binding exonuclease XRN1)
